# abnormal aorta tunica intima morphology

Organism: Mus musculus
Source: Mouse Genome Informatics, Mammalian Phenotype annotations of single-gene genotypes

any structural anomaly of the innermost layer of the aorta, containing the endothelium and an inner elastic membrane

Genes whose perturbation gives this phenotype (2):
- Fbn1 (fibrillin 1): Fbn1<tm2Rmz>/Fbn1<tm2Rmz> PMID:10097121
- Mirc32: Mirc32<tm1Gcon>/Mirc32<tm1Gcon> PMID:19816508

Further genes annotated to more specific terms (2):
S1pr1 Gulo

Identifier: MP:0009872
Parent terms: is a abnormal aorta wall morphology
Child terms with annotated genes: abnormal aorta endothelium morphology (2)
